Organism: Drosophila melanogaster
Source: Alliance of Genome Resources disease annotations
Evidence codes: IEA electronic annotation

Associated genes (5):
- Drip (drip): implicated via orthology, IEA based on AQP2 (Hsa), Aqp2 (Mmu)
- Eglp1 (Entomoglyceroporin 1): implicated via orthology, IEA based on AQP2 (Hsa), Aqp2 (Mmu)
- Eglp2 (Entomoglyceroporin 2): implicated via orthology, IEA based on AQP2 (Hsa), Aqp2 (Mmu)
- Eglp3 (Entomoglyceroporin 3): implicated via orthology, IEA based on Aqp2 (Mmu)
- Eglp4 (Entomoglyceroporin 4): implicated via orthology, IEA based on AQP2 (Hsa), Aqp2 (Mmu)

Disease: nephrogenic diabetes insipidus type 2
A nephrogenic diabetes insipidus that is characterized by the inability of the renal collecting ducts to absorb water in response to antidiuretic hormone and that has material basis in heterozygous, homozygous, or compound heterozygous mutation in the gene encoding the aquaporin-2 water channel (AQP2), which maps to chromosome 12q13.
Identifier: DOID:0081061
Synonyms: AQP2-RELATED DISORDER; autosomal nephrogenic diabetes insipidus; autosomal nephrogenic diabetes insipidus-2; NDI2; Nephrogenic Diabetes Insipidus 2; Nephrogenic Diabetes Insipidus, Type II
Parent terms: is a autosomal dominant disease; is a autosomal recessive disease; is a nephrogenic diabetes insipidus
